Organism: Danio rerio
Source: Alliance of Genome Resources disease annotations
Evidence codes: IEA electronic annotation

Associated genes (1):
- cep41 (centrosomal protein 41): implicated via orthology, IEA based on CEP41 (Hsa)

Disease: Joubert syndrome 15
A Joubert syndrome characterized by ataxia, hypotonia, delayed psychomotor development, and variable mental retardation that has material basis in homozygous mutation in the CEP41 gene on chromosome 7q32.
Identifier: DOID:0110984
Synonyms: JBTS15
Parent terms: is a Joubert syndrome; is a digenic disease; is a intellectual disability
